# DK-MG

Organism: Homo sapiens
Source: Enrichr library DepMap CRISPR GeneDependency CellLines 2023
Set type: genes whose CRISPR knockout reduces the fitness of a cancer cell line
Resource: https://depmap.org/

Genes (346):
SUPT3H YAP1 CASC3 RPSA MAPRE1 TUT7 NPM1 FCGR1A RNF40 RICTOR CRK FUBP1 EPOP ANKRD52 ITGA5 CAMLG PDCD5 KCNJ9 WDR36 KRTAP21-1 CUL2 MED10 OR8A1 SAR1A MT2A
ASCC3 RRN3 RHOA OR51M1 BRMS1 PKN2 CPAMD8 GOLGA6B KIF15 SHOC2 MZT2A RPL21 FOXC2 COXFA4 TBC1D10B LEMD3 WDR70 SEC24A UFC1 MSRB1 TRAPPC13 PRKRIP1 COIL MATR3 ELMO2
PTK2 PDCL SLC25A41 FNDC3B YEATS2 RIC8A DCP2 UFL1 HNRNPA1L2 NSRP1 UBALD2 ARPC2 RSRC2 DEFB135 RCC1L CEP85 NEMF VCPIP1 MAPK1 TRIP13 ZEB2 ANKRD11 VPS29 KDM5C PRDX2
ATXN2 MARCHF4 PIK3R4 GPX8 MDM2 MET INTS15 ZC3H10 RRAGA UFM1 RFWD3 FLII ITGB5 NME6 CNPY2 CYFIP1 SNRPD3 TOR2A SRCIN1 UBE2S TUBD1 CPD LARP6 KHDRBS1 XRCC2
FAM50A KIF2C TUBE1 MARK2 ZNF417 KDM8 EEFSEC SEPHS2 UNC50 PDGFRA TACC3 POLR1G GOLGA8N NUTM2A SEPHS1 ARL1 KLF16 CNEP1R1 ODF1 SOS1 FANCD2 ALG12 TLN1 C7orf25 BRIP1
NFYA MBTD1 ZBTB7A STEAP2 QRICH1 VCL SETD2 GOLGA6D OR2A14 GAB1 RAPGEF2 COG4 UCHL5 RPS2 NFE2L3 ARHGEF5 ATP2C1 SLC25A5 DCTN1 JAG1 SLX4 SETD5 CHTOP ZFP36L2 NFRKB
FERMT2 MON2 PCNX3 EXOC8 UTP14A INTS13 EGLN1 FAM204A CREB1 SLC25A46 DDI2 CTDNEP1 ARID1A E2F3 MGAT1 SLC39A10 CTAGE9 MT1G KIF18B CENPO KCTD10 PSTK LRRC37A2 RPL6 PPIAL4G
VPS54 SURF4 DIAPH3 LST1 CEACAM6 LCE1F RAB1A REST KATNB1 ANKRD65 CWC25 TPRKB PDS5A RSPH9 GOLGA8R ARMC5 POT1 MEAF6 SPRR1B RHBDF1 HSD17B12 SMARCA4 CHTF18 KDSR CERS2
MIX23 OR10A4 SHLD2 CEPT1 PDGFRB BARD1 USE1 AQP7 NEK10 PARVA LCE2C H2AC7 PIK3CA ELOVL1 YWHAZ PI4KB ITGAV SNRNP48 PDCL3 RPP25L ZFR CACNB3 FURIN INTS4 EDC4
ATXN7L3 SETDB1 CADM4 DICER1 BRCA1 RABL2A MAST1 CD2BP2 RPL7L1 RPL23A CDK5RAP3 UBA5 TM9SF3 WWTR1 KRT8 H2BC26 EIF1AY RANBP3 LAGE3 B3GNT4 PPP1CC H3C11 FOSL1 SPECC1L OR13C8
UBE2G2 HEXIM1 BLTP2 CENPP SGO2 MED7 ADH5 NFE2L1 TOX4 CDC25B BRCA2 SUMO2 LPAR1 RASA4 AP3B1 WAC SNAP29 TSEN34 FANCI PPME1 FANCE ODR4 CFDP1 PDZD4 DROSHA
SNX17 CDK6 COG2 TEAD1 OR4K1 DNAJC19 H2AC25 RHPN1 RPL13A RABGEF1 SPTSSA CRYGD NSMCE2 CDIN1 CEP152 RPL15 KRTAP10-9 LGALS3BP RPS10 SAMD4B ZMYND8 LRRC37A3 ZNFX1 RSAD1 WDR73
RPL35A RNASEK LSM12 FAM168A DERL2 BRAP SMG1 RHOF PRKAR1A UBE2T FAF2 APEX2 TAX1BP3 PNISR LENG1 SEC62 AGO2 STK11 C3orf38 RPL36A UBC NGLY1 USP17L10 MPRIP FOXO3
PTPN20 HBS1L EEF1A1 AVPR1A GLRX5 TXNRD1 RNF25 BAP1 PRAMEF18 TADA2A C19orf25 PPP2R2A SVBP PILRB CDC42EP2 CDS2 PRDX3 REV3L WAPL KRAS HEATR6
